A-846714
Homo sapiens, Probes & Drugs

Targets (9):
- ADRA2C (adrenoceptor alpha 2C): biochemical pActivity 6.54
- HRH3 (histamine receptor H3): biochemical pActivity 5.89
- ADRA2A (adrenoceptor alpha 2A): biochemical pActivity 7.13
- HRH4 (histamine receptor H4): cellular pActivity 7.46
- HTR2A (5-hydroxytryptamine receptor 2A): biochemical pActivity 5.39
- HTR1A (5-hydroxytryptamine receptor 1A): biochemical pActivity 7.38; cellular pActivity 5.79
- HTR2C (5-hydroxytryptamine receptor 2C): biochemical pActivity 5.52
- HTR7 (5-hydroxytryptamine receptor 7): biochemical pActivity 5.23
- HTR1D (5-hydroxytryptamine receptor 1D): biochemical pActivity 6.92
